Organism: Homo sapiens
Source: Rat Genome Database disease ontology annotations
Evidence codes: IAGP association of genotype and phenotype

Genes annotated directly (1):
- TRPV4 (transient receptor potential cation channel subfamily V member 4): IAGP from ClinVar; IAGP from ClinVar PMID:10463355; IAGP from ClinVar PMID:19232556; 8 more

Disease: Jequier Kozlowski Skeletal Dysplasia
Identifier: DOID:9000297
Synonyms: Cloverleaf skull and bone dysplasias; Facies unusual arthrogryposis advanced skeletal maturation; Round face, short small nose, advanced bone age, enlarged diaphysis; spondylometaphyseal dysplasia, Kozlowski type
Parent terms: is a arthrogryposis multiplex congenita; is a osteochondrodysplasia; is a Multiple Abnormalities; is a Craniofacial Abnormalities
